Transcription factor: FOXG1 (forkhead box G1)
Species: Homo sapiens
Database: ChEA3 tissue library, cervix
Content: genes co-expressed with the factor in samples of this tissue

Co-expressed genes (300):
SEMA3E, TUBB2B, RNF128, CTNNA3, MYOZ2, CACNG7, SP3P, ADAM2, HCRTR2, MRPL9P1, ZNF705G, PARP1P2, TINAG, SUMO1P1, PAX3, LY6H, TP53TG3GP, REG3G, CCDC140, KIF5A, SYT3, MRPS36P5, C2orf69P1, PPP1R1A, ADAM18,
SNCB, CUX2, KIF1A, ZSCAN1, KISS1R, NMS, PALM3, MMRN1, SOSTDC1, PIANP, GNAT3, EFNB3, HMX1, SEMA3D, KLHDC8A, RP11-432M8.17, GRID2, RP11-257I8.1, RGS4, SLC7A3, PPM1E, CYP1D1P, TP53TG3C, MAGEA4, KCNH2,
PCSK1N, GATA4, DSCR4, GLDC, NF1P8, KIF5C, RP11-364B14.3, TUBB4A, RP11-536C10.17, CCDC63, ZFHX4, DCDC2, SCG2, DEFB134, CDRT15P10, RAB39B, RP11-746M1.2, TGIF2LX, RP11-536C10.20, TP53TG3F, GABRD, AC243734.1, RP11-436H11.1, MKNK2P1, SPMIP2,
FGFR3P5, SOX2, AC133551.1, IGLON5, NLRP4, GS1-600G8.4, TRIM49D2, PAX2, TRIML1, NALF2, PRRT4, OLFM3, TMEM179, RP11-191H23.1, RNASEH1P1, CA8, MED15P8, NF1P10, RP11-510P12.1, TOX, SLC8A2, OLIG2, OTOL1, SOX8, CRMP1,
RXFP2, KCNQ2, TMEM183AP1, SOCS5P5, PRR36, CAMKV, HBQ1, RP11-404K5.1, CLUHP4, SYN1, ZNF849P, RP11-673C5.1, TATDN2P3, CDH18, ERHP2, MAGEC1, KAAG1, UCHL1, RP11-554D14.4, NMBR, TRIM48, CARD18, HTR6, RP5-1033K19.2, AC092013.1,
HSPA1B, TBC1D3P1, RP11-129H15.1, PNMA8A, SLIT2, AC136612.1, RSPH14, BEND4, SLC32A1, PDE4DIPP1, AC004159.1, C2orf72, NR5A2, CACNA2D2, GJA3, DPP3P2, SRXN1, MGARP, ADGRG6, HSP90AA1, RP11-609L23.2, APBB2, RP1-186E20.1, ATXN3L, TMEM88,
RP11-261B23.1, KB-1582A10.2, KRTAP5-6, RP5-961K14.1, MEIOB, PRAMEF12, TUBB3, LIN28B, SPRY1, USP44, ZNF280A, NKAIN1, MLLT10P2, KCNC1, RP11-47A17.2, NF1P7, SLC25A5P7, REEP2, CH507-236L23.2, CH507-338C24.2, DIRAS1, RP11-554D14.2, CCKBR, LINGO1, TP53TG3B,
RP11-1275J23.3, SCAMP5, KIRREL2, MAGEA10, CT476828.21, CT476828.5, MAGEA5P, HMGB3P18, ISYNA1, RPL5P20, DNAJA1P5, OR8A1, XXBAC-BPG32J3.22, NXPH1, CADM2, FBLL1, RFPL4B, CEND1, COL26A1, PHF21B, ACTL6B, RARRES2P6, GAGE10, MAGEA2, GJA1,
RP11-178C3.8, ERBB4, RP11-15H7.2, ENTREP2, LA16C-60G3.6, OR8A2P, MAB21L2, CRYM, NUDT11, NR2E1, ZNF853, CBLN1, MLIP, CTD-2319I12.9, OTX2, ADGRB1, VAX1, UGT3A2, SMIM17, MC4R, RPL23AP80, ZNF705D, LHFPL6, ZNF705CP, LRRC3B,
NMD3P1, DPYSL5, PANX3, BTG4, LRRTM1, DASS-161H22.6, CIB2, VPS37D, DKKL1, CITED1, ZFP69B, GP1BB, TTBK1, TPSG1, MEOX2, FKBP1B, CXXC4, HOXD1, BARX2, JAM3, OPRL1, ATP1A3, NID1, NDUFB11P1, CELF2,
ZNF287, CNN2, CASP1P1, CYLC1, RP11-277E18.2, RP11-536C10.9, RP11-379K17.5, MED12L, CFAP77, GTSF1, RNASEH1P2, PRAMEF34P, RAPGEF2, ABCB10P4, MGAT3, DNAJB1, RP1-321E8.5, WASF3, LRRTM3, ERICH5, PM20D1, HSPA8, MYH2, KASH5, ZNF608,
TENM3, NPPC, HMGN4, MPPED1, ATP6V0E2, AC104073.1, POM121L2, CNGA4, DRD5, NKX2-5, PHF13, RPL29P23, PNMA6A, IGHV2OR16-5, LUZP4P1, PRPF19P1, FOXO1B, GRIA2, C1orf115, SNCA, TDRP, NEBL, RPE65, SOX5, FECH
